Organism: Homo sapiens
Source: Harmonizome dataset InterPro Predicted Protein Domain Annotations
Set type: protein domain
Association: protein-protein domain associations by sequence similarity to domain signatures
Measurement: association by computational motif search

Genes (29):
TRIO, SEC14L2, SEC14L3, MOSPD2, MCF2, SEC14L4, TTPAL, NF1, PLEKHG4, CLVS2, CLVS1, KALRN, SEC14L5, ARHGAP8, SEC14L1, ARHGAP1, KIAA1755, MCF2L, BNIP2, RLBP1, MCF2L2, TTPA, BNIPL, SESTD1, PRUNE2,
PTPN9, GDAP2, ATCAY, SEC14L6

Gene set: CRAL-TRIO domain
Link: https://www.ebi.ac.uk/interpro/entry/IPR001251
